# GTPase activity

Organism: Candida dubliniensis CD36
Source: Gene Ontology annotations
Aspect: molecular function
Evidence codes: IEA electronic annotation

Catalysis of the reaction: GTP + H2O = GDP + H+ + phosphate.

Genes annotated directly: enables, IEA (21):
- CD36_45750 (apyrase)
- MTG2 (putative GTPase)
- TEF1 (translation elongation factor EF-1 alpha)
- DRG1 (GTP-binding protein)
- SRP101 (Signal recognition particle receptor subunit alpha)
- CD36_12130 (uncharacterized protein)
- CD36_54500 (uncharacterized protein)
- ARF1 (Arf1p)
- CD36_15760 (uncharacterized protein)
- ARF3 (Arf3p)
- CD36_62410 (putative GTPase)
- CD36_02220 (Arf family GTPase)
- YPT7 (Ypt7p)
- GCD11 (translation initiation factor eIF2 subunit gamma)
- TEF2 (translation elongation factor EF-1 alpha)
- RAS2 (Ras2p)
- RHB1 (putative GTPase)
- SUP35 (translation termination factor GTPase eRF3)
- MEF2 (Mef2p)
- YPT53 (Rab family GTPase)
- SRP54 (RNA-binding signal recognition particle subunit)

Identifier: GO:0003924
Parent terms: is a ribonucleoside triphosphate phosphatase activity
